Organism: Mus musculus
Source: miEAA, GO Annotations indirect mature

microRNAs (31):
mmu-miR-9-5p mmu-miR-362-5p mmu-miR-3082-5p mmu-miR-3089-5p mmu-miR-1192 mmu-miR-10a-5p mmu-miR-340-5p mmu-miR-466e-5p mmu-miR-339-5p mmu-miR-709 mmu-miR-466p-5p mmu-miR-133b-3p mmu-miR-1195 mmu-miR-466i-5p mmu-miR-380-5p mmu-miR-466l-5p mmu-miR-5135 mmu-miR-1187 mmu-miR-466k mmu-miR-3066-5p mmu-miR-136-5p mmu-miR-10b-5p mmu-miR-495-3p mmu-miR-466a-5p mmu-miR-466d-5p
mmu-miR-706 mmu-miR-1199-5p mmu-miR-665-3p mmu-miR-133a-3p mmu-miR-298-5p mmu-miR-804

microRNA set: dihydroceramidase activity (GO:0071633)
